microRNA set: GO0005793 endoplasmic reticulum golgi intermediate compartment
Species: Mus musculus
Database: miEAA, miRWalk GO mature

microRNAs (18):
- mmu-let-7b-5p
- mmu-miR-122-5p
- mmu-miR-124-3p
- mmu-miR-136-5p
- mmu-miR-15a-5p
- mmu-miR-17-5p
- mmu-miR-181a-5p
- mmu-miR-19b-3p
- mmu-miR-1a-3p
- mmu-miR-223-3p
- mmu-miR-24-3p
- mmu-miR-26a-5p
- mmu-miR-296-5p
- mmu-miR-324-3p
- mmu-miR-340-5p
- mmu-miR-425-5p
- mmu-miR-541-5p
- mmu-miR-9-5p
